regulation of fever generation
Homo sapiens, Harmonizome dataset GO Biological Process Annotations 2015

Any process that modulates the rate or extent of fever generation. (Gene Ontology, GO_0031620)

Link: http://amigo.geneontology.org/amigo/term/GO:0031620
Set type: biological process

Genes (8):
- CNR1 (cannabinoid receptor 1)
- EDNRB (endothelin receptor type B)
- IL1B (interleukin 1 beta)
- PTGER3 (prostaglandin E receptor 3)
- PTGS2 (prostaglandin-endoperoxide synthase 2)
- TNF (tumor necrosis factor)
- TNFRSF11A (TNF receptor superfamily member 11a)
- TNFSF11 (TNF superfamily member 11)
